PMC3921136-CIN-13-2014-021-s001.pdf-193-SRPK1 SRPK1
Homo sapiens, Enrichr library Rummagene kinases

Study: PMC3921136
Set type: gene sets mined from supplementary tables of open-access papers
Resource: https://rummagene.com/

Genes (75):
- SRPK3 (SRSF protein kinase 3)
- ITPRID2 (ITPR interacting domain containing 2)
- SSBP4 (single stranded DNA binding protein 4)
- SSR4 (signal sequence receptor subunit 4)
- SSBP2 (single stranded DNA binding protein 2)
- SRPRA (SRP receptor subunit alpha)
- SSX4B (SSX family member 4B)
- ST8SIA5 (ST8 alpha-N-acetyl-neuraminide alpha-2,8-sialyltransferase 5)
- SSTR2 (somatostatin receptor 2)
- SS18L1 (SS18L1 subunit of BAF chromatin remodeling complex)
- SRY (sex determining region Y)
- SSX9P (SSX family member 9, pseudogene)
- SSPN (sarcospan)
- SSU72 (SSU72 homolog, RNA polymerase II CTD phosphatase)
- SRPX (sushi repeat containing protein X-linked)
- ST8SIA3 (ST8 alpha-N-acetyl-neuraminide alpha-2,8-sialyltransferase 3)
- ST6GAL1 (ST6 beta-galactoside alpha-2,6-sialyltransferase 1)
- SSX2 (SSX family member 2)
- ST3GAL1 (ST3 beta-galactoside alpha-2,3-sialyltransferase 1)
- ST3GAL3 (ST3 beta-galactoside alpha-2,3-sialyltransferase 3)
- ZNRD2 (zinc ribbon domain containing 2)
- SRRM2 (serine/arginine repetitive matrix 2)
- SSTR5 (somatostatin receptor 5)
- SSH3 (slingshot protein phosphatase 3)
- ST8SIA1 (ST8 alpha-N-acetyl-neuraminide alpha-2,8-sialyltransferase 1)
- SST (somatostatin)
- SSBP1 (single stranded DNA binding protein 1)
- SSX6P (SSX family member 6, pseudogene)
- SSX4 (SSX family member 4)
- ST7 (suppression of tumorigenicity 7)
- ST7L (suppression of tumorigenicity 7 like)
- ST3GAL2 (ST3 beta-galactoside alpha-2,3-sialyltransferase 2)
- ST6GALNAC3 (ST6 N-acetylgalactosaminide alpha-2,6-sialyltransferase 3)
- ST6GALNAC6 (ST6 N-acetylgalactosaminide alpha-2,6-sialyltransferase 6)
- SSR1 (signal sequence receptor subunit 1)
- ST8SIA2 (ST8 alpha-N-acetyl-neuraminide alpha-2,8-sialyltransferase 2)
- ST8SIA4 (ST8 alpha-N-acetyl-neuraminide alpha-2,8-sialyltransferase 4)
- ST3GAL4 (ST3 beta-galactoside alpha-2,3-sialyltransferase 4)
- SS18L2 (SS18 like 2)
- SRPK2 (SRSF protein kinase 2)
- SRRM1 (serine and arginine repetitive matrix 1)
- SSTR3 (somatostatin receptor 3)
- ST3GAL6 (ST3 beta-galactoside alpha-2,3-sialyltransferase 6)
- SSH1 (slingshot protein phosphatase 1)
- ST6GALNAC1 (ST6 N-acetylgalactosaminide alpha-2,6-sialyltransferase 1)
- SRPRB (SRP receptor subunit beta)
- SRXN1 (sulfiredoxin 1)
- SRPX2 (sushi repeat containing protein X-linked 2)
- SSX3 (SSX family member 3)
- ST6GALNAC2 (ST6 N-acetylgalactosaminide alpha-2,6-sialyltransferase 2)
- ST6GALNAC4 (ST6 N-acetylgalactosaminide alpha-2,6-sialyltransferase 4)
- ST13P5 (ST13, Hsp70 interacting protein pseudogene 5)
- SSX2IP (SSX family member 2 interacting protein)
- SSTR1 (somatostatin receptor 1)
- SSBP3 (single stranded DNA binding protein 3)
- SSX2B (SSX family member 2B)
- SSNA1 (SS nuclear autoantigen 1)
- SSX1 (SSX family member 1)
- SRR (serine racemase)
- DENND2B (DENN domain containing 2B)
- ST13P4 (ST13, Hsp70 interacting protein pseudogene 4)
- SSX5 (SSX family member 5)
- SSR3 (signal sequence receptor subunit 3)
- ST14 (ST14 transmembrane serine protease matriptase)
- ST13 (ST13 Hsp70 interacting protein)
- ST18 (ST18 C2H2C-type zinc finger transcription factor)
- SS18 (SS18 subunit of BAF chromatin remodeling complex)
- SSX7 (SSX family member 7)
- SSTR4 (somatostatin receptor 4)
- SRSF12 (serine and arginine rich splicing factor 12)
- SSX8P (SSX family member 8, pseudogene)
- SSRP1 (structure specific recognition protein 1)
- ST6GAL2 (ST6 beta-galactoside alpha-2,6-sialyltransferase 2)
- SSB (small RNA binding exonuclease protection factor La)
- ST3GAL5 (ST3 beta-galactoside alpha-2,3-sialyltransferase 5)
